Organism: Homo sapiens
Source: HGNC gene groups

Members (3):
- MDH1B
- MDH2
- MDH1

Gene group: Malate dehydrogenases (MDH)
Malate dehydrogenase (MDH) catalyzes the oxidation of L-malate to oxaloacetate in a reversible, NADH-dependent manner. MDH1 encodes a cytosolic protein that functions in multiple pathways, including the malate-aspartate shuttle and gluconeogenesis. MDH2 encodes a mitochondrial protein that catalyzes an essential step in the citric acid cycle. The main isoforms of MDH1 and MDH2 have been well characterized biochemically; both function as dimers. Domains for substrate binding, nucleotide binding, and dimer formation are highly conserved. MDH1B is predicted to have malate dehydrogenase activity but has not been tested to date. MDH1 and MDH2 are widely expressed, while MDH1B is only expressed in a small subset of tissues. References: PMID:38813783, PMID:39037390.
Identifier: HGNC group 3560
